Organism: Sus scrofa
Source: Gene Ontology annotations
Aspect: biological process
Evidence codes: IEA electronic annotation

Genes annotated directly (2):
- ANGPTL3 (angiopoietin like 3): involved in, IEA
- ANGPTL4 (angiopoietin like 4): involved in, IEA

Further genes annotated to more specific terms (2):
- LPL (lipoprotein lipase)
- LPCAT3 (lysophosphatidylcholine acyltransferase 3)

GO term: regulation of triglyceride transport
Any process that modulates the frequency, rate or extent of triglyceride transport.
Identifier: GO:1905883
Synonyms: regulation of triacylglycerol transport
Parent terms: is a regulation of acylglycerol transport
Regulates: regulates triglyceride transport
Child terms with annotated genes: positive regulation of triglyceride transport (2)
